# Myeloid cells in Spleen

Organism: Homo sapiens
Source: Enrichr library Descartes Cell Types and Tissue 2021
Set type: marker genes of a cell type
Resource: https://descartes.brotmanbaty.org/bbi/human-gene-expression-during-development/

Genes (131):
SIGLEC5 IL10 BATF3 HRH1 SAMSN1 DMXL2 RASGEF1C SMIM35 CHN2 MKNK1 PID1 LILRB5 ADAP2 MEGF11 OSM KCNK13 IL10RA RAB39A RGL3 LYZ LRRK1 OSCAR DSCAM-IT1 TLR5 SPIC
FCAR CLEC9A CXCL10 TMEM63C MS4A7 ADGRE4P S100Z PPARG LILRB4 CARD14 MERTK LILRA5 SLC8A1 THEMIS2 DSCAM FCGR1A MS4A6A LGMN FCN1 MS4A4A CSF2RA CABP4 PDCD1LG2 TGFA GPR137B
IGSF6 PTPRE RASSF4 NCF2 IGSF21 KCNE1 FAM20A CLEC7A LILRB2 ALMS1P1 EYA2 SIRPB1 CD200R1 C3AR1 ECT2L SIGLEC7 SIGLEC16 VSIG4 CD300LF CD86 CDS1 CCDC170 HK3 NAIP TRIM36
MOV10L1 FABP5 NOD2 HCK LY96 ANKRD24 MRO MCOLN1 KCNMA1 EBI3 CD163L1 RN7SL138P KCNAB1 ADGRE1 GHRL WWP1 SIGLEC1 CD163 LILRB3 DAPK1-IT1 NEXMIF IFI44L NABP1 PRAM1 ITGAD
ZNF710 IL1R2 MS4A4E TRPV4 NCKAP5 CD274 ENPP2 FMN1 AGR2 ITGAX RUFY4 CMKLR1 ADGRE2 MNDA SIRPB2 NLRP3 RGS1 IL1B LINC00996 LINC00977 RAB20 FLVCR2 TIMD4 DLEU7-AS1 IL1RN
CLNK LILRB1 EPB41L3 GGTA1P IL15 IDO1
